Transcription factor: FOXA2 (forkhead box A2) (part 5 of 5)
Species: Homo sapiens
Database: TFLink, small- and large-scale evidence

Targets, continued:
SPMIP3, SPMIP4, SPMIP5, SPMIP6, SPMIP8, SPMIP9, SPN, SPNS1, SPNS2, SPNS3, SPO11, SPOCD1, SPOCK1, SPOCK2, SPOCK3, SPON1, SPON2, SPOP, SPOPL, SPOUT1, SPP1, SPP2, SPPL2A, SPPL2B, SPPL2C,
SPPL3, SPR, SPRED1, SPRED2, SPRED3, SPRING, SPRR1B, SPRR2A, SPRR2E, SPRTN, SPRY1, SPRY2, SPRY3, SPRY4, SPRYD3, SPRYD4, SPRYD7, SPSB1, SPSB2, SPSB3, SPSB4, SPTAN1, SPTB, SPTBN1, SPTBN2,
SPTBN4, SPTBN5, SPTLC1, SPTLC2, SPTSSA, SPTSSB, SPTY2D1, SPX, SPZ1, SQLE, SQOR, SQSTM1, SRA1, SRARP, SRBD1, SRC, SRCAP, SRCIN1, SRD5A1, SRD5A2, SRD5A3, SREBF1, SREBF2, SREK1, SREK1IP1,
SRF, SRFBP1, SRGAP1, SRGAP2, SRGAP2B, SRGAP2C, SRGAP3, SRGN, SRI, SRL, SRM, SRP14, SRP19, SRP54, SRP68, SRP72, SRP9, SRPK1, SRPK2, SRPK3, SRPRA, SRPRB, SRPX, SRPX2, SRR,
SRRD, SRRM1, SRRM2, SRRM3, SRRM4, SRRM5, SRRT, SRSF1, SRSF10, SRSF11, SRSF12, SRSF2, SRSF3, SRSF4, SRSF5, SRSF6, SRSF7, SRSF8, SRSF9, SRXN1, SS18, SS18L1, SS18L2, SSB, SSBP1,
SSBP2, SSBP3, SSBP4, SSC4D, SSC5D, SSH1, SSH2, SSH3, SSMEM1, SSNA1, SSPN, SSPOP, SSR1, SSR2, SSR3, SSR4, SSRP1, SST, SSTR1, SSTR2, SSTR3, SSTR4, SSTR5, SSU72, SSU72L6,
SSUH2, SSX2IP, SSX5, ST13, ST14, ST18, ST20, ST3GAL1, ST3GAL2, ST3GAL3, ST3GAL4, ST3GAL5, ST3GAL6, ST6GAL1, ST6GAL2, ST6GALNAC1, ST6GALNAC2, ST6GALNAC3, ST6GALNAC4, ST6GALNAC5, ST6GALNAC6, ST7, ST7L, ST8SIA1, ST8SIA2,
ST8SIA3, ST8SIA4, ST8SIA5, ST8SIA6, STAB1, STAB2, STAC, STAC2, STAC3, STAG1, STAG2, STAG3, STAM, STAM2, STAMBP, STAMBPL1, STAP1, STAP2, STAR, STARD10, STARD13, STARD3, STARD3NL, STARD4, STARD5,
STARD6, STARD7, STARD8, STARD9, STAT1, STAT2, STAT3, STAT4, STAT5A, STAT5B, STAT6, STATH, STAU1, STAU2, STBD1, STC1, STC2, STEAP1, STEAP1B, STEAP2, STEAP3, STEAP4, STEEP1, STH, STIL,
STIM1, STIM2, STIMATE, STIMATE-MUSTN1, STING1, STIP1, STK10, STK11, STK11IP, STK16, STK17A, STK17B, STK24, STK25, STK26, STK3, STK31, STK32A, STK32B, STK32C, STK33, STK35, STK36, STK38, STK38L,
STK4, STK40, STKLD1, STMN1, STMN2, STMN3, STMND1, STMP1, STN1, STOM, STOML1, STOML2, STOML3, STON1, STON2, STOX1, STOX2, STPG1, STPG2, STPG3, STPG4, STRA6, STRADA, STRADB, STRAP,
STRBP, STRIP1, STRIP2, STRN, STRN3, STRN4, STS, STT3A, STT3B, STUB1, STUM, STX10, STX11, STX12, STX16, STX16-NPEPL1, STX17, STX18, STX19, STX1A, STX1B, STX2, STX3, STX4, STX5,
STX6, STX7, STX8, STXBP1, STXBP2, STXBP3, STXBP4, STXBP5, STXBP5L, STXBP6, STYK1, STYX, STYXL1, STYXL2, SUB1, SUCLA2, SUCLG1, SUCLG2, SUCNR1, SUCO, SUDS3, SUFU, SUGCT, SUGP1, SUGP2,
SUGT1, SULF1, SULF2, SULT1A1, SULT1A2, SULT1B1, SULT1C2, SULT1C4, SULT1E1, SULT2A1, SULT2B1, SULT4A1, SULT6B1, SUMF1, SUMF2, SUMO1, SUMO2, SUMO3, SUMO4, SUN1, SUN2, SUN3, SUN5, SUOX, SUPT16H,
SUPT20H, SUPT3H, SUPT4H1, SUPT5H, SUPT6H, SUPT7L, SUPV3L1, SURF1, SURF2, SURF4, SURF6, SUSD1, SUSD2, SUSD3, SUSD4, SUSD5, SUSD6, SUV39H1, SUV39H2, SUZ12, SV2A, SV2B, SV2C, SVBP, SVEP1,
SVIL, SVIP, SVOP, SVOPL, SWAP70, SWI5, SWSAP1, SWT1, SYAP1, SYBU, SYCE1, SYCE1L, SYCE2, SYCE3, SYCN, SYCP1, SYCP2, SYCP2L, SYCP3, SYDE1, SYDE2, SYF2, SYK, SYMPK, SYN1,
SYN2, SYN3, SYNC, SYNCRIP, SYNDIG1, SYNDIG1L, SYNE1, SYNE2, SYNE3, SYNE4, SYNGAP1, SYNGR1, SYNGR2, SYNGR3, SYNGR4, SYNJ1, SYNJ2, SYNJ2BP, SYNJ2BP-COX16, SYNM, SYNPO, SYNPO2, SYNPO2L, SYNPR, SYNRG,
SYP, SYPL1, SYPL2, SYS1, SYS1-DBNDD2, SYT1, SYT10, SYT11, SYT12, SYT13, SYT14, SYT16, SYT17, SYT2, SYT3, SYT4, SYT5, SYT6, SYT7, SYT8, SYT9, SYTL1, SYTL2, SYTL3, SYTL4,
SYTL5, SYVN1, SZRD1, SZT2, TAAR5, TAAR6, TAB1, TAB2, TAB3, TAC1, TAC3, TAC4, TACC1, TACC2, TACC3, TACO1, TACR1, TACR2, TACR3, TACSTD2, TADA1, TADA2B, TADA3, TAF1, TAF10,
TAF11, TAF12, TAF13, TAF15, TAF1A, TAF1B, TAF1C, TAF1D, TAF1L, TAF2, TAF3, TAF4, TAF4B, TAF5, TAF5L, TAF6, TAF6L, TAF7, TAF7L, TAF8, TAF9, TAF9B, TAFA1, TAFA2, TAFA3,
TAFA4, TAFA5, TAFAZZIN, TAGAP, TAGLN, TAGLN2, TAGLN3, TAL1, TAL2, TALDO1, TAMALIN, TAMM41, TANC1, TANC2, TANGO2, TANGO6, TANK, TAOK1, TAOK2, TAOK3, TAP1, TAP2, TAPBP, TAPBPL, TAPT1,
TARBP1, TARBP2, TARDBP, TARS1, TARS2, TARS3, TAS1R1, TAS1R2, TAS1R3, TAS2R1, TAS2R10, TAS2R13, TAS2R14, TAS2R16, TAS2R19, TAS2R20, TAS2R30, TAS2R31, TAS2R38, TAS2R40, TAS2R46, TAS2R7, TAS2R9, TASOR, TASOR2,
TASP1, TAT, TATDN1, TATDN2, TATDN3, TAX1BP1, TAX1BP3, TBATA, TBC1D1, TBC1D10A, TBC1D10B, TBC1D10C, TBC1D12, TBC1D13, TBC1D14, TBC1D15, TBC1D16, TBC1D17, TBC1D19, TBC1D2, TBC1D20, TBC1D21, TBC1D22A, TBC1D22B, TBC1D23,
TBC1D24, TBC1D25, TBC1D26, TBC1D28, TBC1D2B, TBC1D30, TBC1D31, TBC1D32, TBC1D4, TBC1D5, TBC1D7, TBC1D8, TBC1D8B, TBC1D9, TBC1D9B, TBCA, TBCB, TBCC, TBCCD1, TBCD, TBCE, TBCEL, TBCK, TBK1, TBKBP1,
TBL1X, TBL1XR1, TBL1Y, TBL2, TBL3, TBP, TBPL1, TBPL2, TBR1, TBX1, TBX10, TBX15, TBX18, TBX19, TBX2, TBX20, TBX21, TBX22, TBX3, TBX4, TBX5, TBX6, TBXA2R, TBXAS1, TBXT,
TC2N, TCAF1, TCAF2C, TCAIM, TCAP, TCEA1, TCEA2, TCEA3, TCEAL1, TCEAL2, TCEAL3, TCEAL4, TCEAL5, TCEAL8, TCEAL9, TCEANC, TCEANC2, TCERG1, TCERG1L, TCF12, TCF15, TCF19, TCF20, TCF21, TCF23,
TCF24, TCF25, TCF3, TCF4, TCF7, TCF7L1, TCF7L2, TCFL5, TCHH, TCHHL1, TCHP, TCIM, TCIRG1, TCL1A, TCL1B, TCN1, TCN2, TCOF1, TCP1, TCP10L, TCP11, TCP11L1, TCP11L2, TCTA, TCTN1,
TCTN2, TCTN3, TDG, TDH, TDO2, TDP1, TDP2, TDRD1, TDRD10, TDRD12, TDRD15, TDRD3, TDRD5, TDRD6, TDRD7, TDRD9, TDRKH, TDRP, TEAD1, TEAD2, TEAD3, TEAD4, TEC, TECPR1, TECPR2,
TECR, TECTA, TEDC1, TEDC2, TEF, TEFM, TEK, TEKT1, TEKT2, TEKT3, TEKT4, TEKTIP1, TEKTL1, TELO2, TEN1, TENM2, TENM3, TENM4, TENT2, TENT4A, TENT4B, TENT5A, TENT5B, TENT5C, TENT5D,
TEP1, TEPSIN, TERB1, TERB2, TERF1, TERF2, TERF2IP, TERT, TES, TESC, TESK1, TESK2, TESMIN, TESPA1, TET1, TET2, TET3, TEX10, TEX101, TEX12, TEX13A, TEX13D, TEX14, TEX15, TEX19,
TEX2, TEX22, TEX26, TEX261, TEX264, TEX30, TEX35, TEX38, TEX44, TEX46, TEX48, TEX50, TEX51, TEX52, TEX53, TEX54, TEX55, TEX56P, TEX9, TF, TFAM, TFAP2A, TFAP2B, TFAP2C, TFAP2E,
TFAP4, TFB1M, TFB2M, TFCP2, TFCP2L1, TFDP1, TFDP2, TFE3, TFEB, TFEC, TFF1, TFF2, TFF3, TFG, TFIP11, TFPI, TFPI2, TFPT, TFR2, TFRC, TG, TGDS, TGFA, TGFB1, TGFB1I1,
TGFB2, TGFB3, TGFBI, TGFBR1, TGFBR2, TGFBR3, TGFBR3L, TGFBRAP1, TGIF1, TGIF2, TGIF2-RAB5IF, TGM1, TGM2, TGM3, TGM4, TGM5, TGM6, TGM7, TGOLN2, TGS1, TH, THADA, THAP1, THAP10, THAP11,
THAP12, THAP2, THAP3, THAP4, THAP5, THAP6, THAP7, THAP8, THAP9, THBD, THBS1, THBS2, THBS3, THBS4, THEM4, THEM5, THEM6, THEMIS, THEMIS2, THG1L, THNSL1, THNSL2, THOC1, THOC2, THOC3,
THOC5, THOC6, THOC7, THOP1, THPO, THRA, THRAP3, THRB, THRSP, THSD1, THSD4, THSD7A, THSD7B, THTPA, THUMPD1, THUMPD2, THUMPD3, THY1, THYN1, TIA1, TIAL1, TIAM1, TIAM2, TICAM1, TICAM2,
TICRR, TIE1, TIFA, TIGAR, TIGD1, TIGD2, TIGD3, TIGD4, TIGD5, TIGD6, TIGD7, TIGIT, TIMCC, TIMD4, TIMELESS, TIMM10, TIMM10B, TIMM13, TIMM17A, TIMM17B, TIMM21, TIMM22, TIMM23, TIMM23B, TIMM29,
TIMM44, TIMM50, TIMM8A, TIMM8B, TIMM9, TIMMDC1, TIMP1, TIMP2, TIMP3, TIMP4, TINAG, TINAGL1, TINCR, TINF2, TIPARP, TIPE1, TIPE2, TIPE3, TIPIN, TIPRL, TIRAP, TJAP1, TJP1, TJP2, TJP3,
TK1, TK2, TKFC, TKT, TKTL2, TLCD1, TLCD2, TLCD3A, TLCD3B, TLCD4, TLCD4-RWDD3, TLCD5, TLDC2, TLE1, TLE2, TLE3, TLE4, TLE5, TLE6, TLE7, TLK1, TLK2, TLL1, TLL2, TLN1,
TLN2, TLNRD1, TLR1, TLR10, TLR3, TLR4, TLR5, TLR6, TLX1, TLX2, TLX3, TM2D1, TM2D2, TM2D3, TM4SF1, TM4SF18, TM4SF19, TM4SF20, TM4SF4, TM4SF5, TM6SF1, TM6SF2, TM7SF2, TM7SF3, TM9SF1,
TM9SF2, TM9SF3, TM9SF4, TMA16, TMA7, TMBIM1, TMBIM4, TMBIM6, TMC1, TMC2, TMC4, TMC5, TMC6, TMC7, TMC8, TMCC1, TMCC2, TMCC3, TMCO1, TMCO2, TMCO4, TMCO5A, TMCO6, TMED1, TMED10,
TMED2, TMED3, TMED4, TMED5, TMED6, TMED7, TMED8, TMED9, TMEFF1, TMEFF2, TMEM100, TMEM101, TMEM102, TMEM105, TMEM106A, TMEM106B, TMEM106C, TMEM107, TMEM108, TMEM109, TMEM11, TMEM114, TMEM115, TMEM116, TMEM117,
TMEM119, TMEM120A, TMEM120B, TMEM121, TMEM121B, TMEM123, TMEM125, TMEM126A, TMEM126B, TMEM127, TMEM128, TMEM129, TMEM130, TMEM131, TMEM131L, TMEM132A, TMEM132B, TMEM132C, TMEM132D, TMEM132E, TMEM134, TMEM135, TMEM138, TMEM139, TMEM140,
TMEM141, TMEM143, TMEM144, TMEM145, TMEM147, TMEM14A, TMEM14B, TMEM14C, TMEM14EP, TMEM150A, TMEM150B, TMEM150C, TMEM151A, TMEM154, TMEM156, TMEM158, TMEM160, TMEM161A, TMEM161B, TMEM163, TMEM164, TMEM165, TMEM167A, TMEM167B, TMEM168,
TMEM169, TMEM17, TMEM170A, TMEM170B, TMEM171, TMEM174, TMEM175, TMEM176A, TMEM176B, TMEM177, TMEM178A, TMEM178B, TMEM179B, TMEM18, TMEM181, TMEM182, TMEM183A, TMEM184A, TMEM184B, TMEM184C, TMEM185A, TMEM185B, TMEM186, TMEM187, TMEM190,
TMEM191B, TMEM191C, TMEM192, TMEM196, TMEM198, TMEM200A, TMEM200B, TMEM200C, TMEM201, TMEM202, TMEM203, TMEM204, TMEM205, TMEM207, TMEM208, TMEM209, TMEM210, TMEM212, TMEM213, TMEM214, TMEM215, TMEM216, TMEM217, TMEM218, TMEM219,
TMEM220, TMEM221, TMEM222, TMEM223, TMEM225B, TMEM229A, TMEM229B, TMEM230, TMEM231, TMEM232, TMEM233, TMEM234, TMEM235, TMEM236, TMEM237, TMEM238, TMEM238L, TMEM239, TMEM240, TMEM242, TMEM243, TMEM245, TMEM247, TMEM248, TMEM25,
TMEM250, TMEM252, TMEM253, TMEM254, TMEM255A, TMEM255B, TMEM256, TMEM256-PLSCR3, TMEM258, TMEM259, TMEM26, TMEM260, TMEM263, TMEM265, TMEM266, TMEM267, TMEM268, TMEM269, TMEM270, TMEM271, TMEM272, TMEM273, TMEM275, TMEM278, TMEM33,
TMEM35A, TMEM35B, TMEM37, TMEM38A, TMEM38B, TMEM39A, TMEM39B, TMEM40, TMEM41A, TMEM41B, TMEM42, TMEM43, TMEM44, TMEM45A, TMEM45B, TMEM47, TMEM50A, TMEM50B, TMEM51, TMEM52, TMEM52B, TMEM53, TMEM54, TMEM59, TMEM59L,
TMEM60, TMEM61, TMEM62, TMEM63A, TMEM63B, TMEM63C, TMEM64, TMEM65, TMEM67, TMEM68, TMEM69, TMEM70, TMEM71, TMEM72, TMEM74, TMEM74B, TMEM78, TMEM79, TMEM80, TMEM82, TMEM86A, TMEM86B, TMEM87A, TMEM87B, TMEM88,
TMEM8B, TMEM9, TMEM91, TMEM92, TMEM94, TMEM95, TMEM97, TMEM98, TMEM9B, TMF1, TMIE, TMIGD1, TMIGD2, TMIGD3, TMLHE, TMOD1, TMOD2, TMOD3, TMOD4, TMPO, TMPPE, TMPRSS11A, TMPRSS11D, TMPRSS11E, TMPRSS11F,
TMPRSS12, TMPRSS13, TMPRSS2, TMPRSS3, TMPRSS4, TMPRSS6, TMPRSS7, TMPRSS9, TMSB10, TMSB15A, TMSB15B, TMSB4X, TMSB4Y, TMT1A, TMT1B, TMTC1, TMTC2, TMTC3, TMTC4, TMUB1, TMUB2, TMX1, TMX2, TMX3, TMX4,
TNC, TNFAIP1, TNFAIP2, TNFAIP3, TNFAIP6, TNFAIP8, TNFRSF10A, TNFRSF10B, TNFRSF10C, TNFRSF10D, TNFRSF11A, TNFRSF11B, TNFRSF12A, TNFRSF13B, TNFRSF13C, TNFRSF14, TNFRSF17, TNFRSF18, TNFRSF19, TNFRSF1A, TNFRSF1B, TNFRSF21, TNFRSF25, TNFRSF4, TNFRSF6B,
TNFRSF8, TNFRSF9, TNFSF10, TNFSF11, TNFSF12, TNFSF13, TNFSF13B, TNFSF14, TNFSF15, TNFSF18, TNFSF4, TNFSF8, TNFSF9, TNIK, TNIP1, TNIP2, TNIP3, TNK1, TNK2, TNKS, TNKS2, TNN, TNNC2, TNNI1, TNNI2,
TNNI3, TNNI3K, TNNT1, TNNT2, TNNT3, TNP1, TNP2, TNPO1, TNPO2, TNPO3, TNR, TNRC18, TNRC6A, TNRC6B, TNRC6C, TNS1, TNS2, TNS3, TNS4, TNXB, TOB1, TOB2, TOE1, TOGARAM1, TOGARAM2,
TOLLIP, TOM1, TOM1L1, TOM1L2, TOMM20, TOMM20L, TOMM22, TOMM34, TOMM40, TOMM40L, TOMM5, TOMM6, TOMM7, TOMM70, TONSL, TOP1, TOP1MT, TOP2A, TOP2B, TOP3A, TOP3B, TOP6BL, TOPAZ1, TOPBP1, TOPORS,
TOR1A, TOR1AIP1, TOR1AIP2, TOR1B, TOR2A, TOR3A, TOR4A, TOX, TOX2, TOX3, TOX4, TP53, TP53AIP1, TP53BP1, TP53BP2, TP53I11, TP53I13, TP53I3, TP53INP1, TP53INP2, TP53RK, TP53TG5, TP63, TP73, TPBG,
TPBGL, TPCN1, TPCN2, TPD52, TPD52L1, TPD52L2, TPD52L3, TPGS1, TPGS2, TPH1, TPH2, TPI1, TPK1, TPM1, TPM2, TPM3, TPM4, TPMT, TPO, TPP1, TPP2, TPPP, TPPP2, TPPP3, TPR,
TPRA1, TPRG1, TPRG1L, TPRKB, TPRN, TPRX1, TPSB2, TPSD1, TPSG1, TPST1, TPST2, TPT1, TPTE, TPX2, TRA2A, TRA2B, TRABD, TRABD2A, TRABD2B, TRAC, TRADD, TRAF1, TRAF2, TRAF3, TRAF3IP2,
TRAF4, TRAF5, TRAF6, TRAF7, TRAFD1, TRAIP, TRAJ10, TRAJ17, TRAJ19, TRAJ20, TRAJ21, TRAJ22, TRAJ23, TRAJ24, TRAJ27, TRAJ30, TRAJ31, TRAJ32, TRAJ35, TRAJ38, TRAJ39, TRAJ4, TRAJ40, TRAJ41, TRAJ42,
TRAJ43, TRAJ44, TRAJ45, TRAJ46, TRAJ48, TRAJ49, TRAJ56, TRAJ57, TRAJ59, TRAJ6, TRAJ61, TRAJ7, TRAJ9, TRAK1, TRAK2, TRAM1, TRAM1L1, TRAM2, TRANK1, TRAP1, TRAPPC1, TRAPPC10, TRAPPC11, TRAPPC12, TRAPPC13,
TRAPPC14, TRAPPC2, TRAPPC2B, TRAPPC2L, TRAPPC3, TRAPPC3L, TRAPPC4, TRAPPC5, TRAPPC6A, TRAPPC6B, TRAPPC8, TRAPPC9, TRAT1, TRAV1-1, TRAV1-2, TRAV10, TRAV12-2, TRAV13-2, TRAV14DV4, TRAV16, TRAV17, TRAV18, TRAV2, TRAV21, TRAV22,
TRAV23DV6, TRAV25, TRAV26-2, TRAV29DV5, TRAV3, TRAV30, TRAV34, TRAV36DV7, TRAV4, TRAV40, TRAV41, TRAV5, TRAV6, TRAV8-2, TRAV9-2, TRBC1, TRBC2, TRBJ1-1, TRBJ1-5, TRBJ1-6, TRBJ2-1, TRBJ2-2, TRBJ2-2P, TRBJ2-3, TRBJ2-4,
TRBJ2-5, TRBJ2-6, TRBJ2-7, TRBV10-1, TRBV10-2, TRBV11-3, TRBV12-3, TRBV12-4, TRBV13, TRBV14, TRBV15, TRBV16, TRBV19, TRBV20-1, TRBV20OR9-2, TRBV23-1, TRBV24-1, TRBV25-1, TRBV27, TRBV29-1, TRBV3-1, TRBV30, TRBV4-2, TRBV5-1, TRBV5-3,
TRBV5-5, TRBV5-6, TRBV5-7, TRBV6-1, TRBV6-2, TRBV6-4, TRBV6-5, TRBV6-6, TRBV6-7, TRBV6-8, TRBV7-1, TRBV7-2, TRBV7-3, TRBV7-6, TRDJ3, TRDMT1, TRDN, TREH, TREM1, TREM2, TREML1, TREML4, TRERF1, TREX1, TREX2,
TRGJP, TRGV1, TRGV11, TRGV2, TRGV4, TRGV8, TRGV9, TRH, TRHDE, TRIAP1, TRIB1, TRIB2, TRIB3, TRIL, TRIM11, TRIM13, TRIM14, TRIM15, TRIM16, TRIM16L, TRIM17, TRIM2, TRIM21, TRIM22, TRIM23,
TRIM24, TRIM25, TRIM26, TRIM27, TRIM28, TRIM29, TRIM3, TRIM31, TRIM32, TRIM33, TRIM34, TRIM35, TRIM36, TRIM37, TRIM38, TRIM39, TRIM4, TRIM40, TRIM41, TRIM44, TRIM45, TRIM46, TRIM47, TRIM5, TRIM50,
TRIM52, TRIM54, TRIM55, TRIM56, TRIM59, TRIM6, TRIM6-TRIM34, TRIM60, TRIM61, TRIM62, TRIM65, TRIM66, TRIM67, TRIM68, TRIM69, TRIM7, TRIM71, TRIM72, TRIM74, TRIM8, TRIM9, TRIML2, TRIO, TRIOBP, TRIP10,
TRIP11, TRIP12, TRIP13, TRIP4, TRIP6, TRIQK, TRIR, TRIT1, TRMO, TRMT1, TRMT10A, TRMT10B, TRMT10C, TRMT11, TRMT112, TRMT13, TRMT1L, TRMT2A, TRMT44, TRMT5, TRMT6, TRMT61A, TRMT61B, TRMT9B, TRMU,
TRNAU1AP, TRNP1, TRNT1, TRO, TROAP, TRPA1, TRPC1, TRPC3, TRPC4, TRPC4AP, TRPC5, TRPC6, TRPC7, TRPM1, TRPM2, TRPM3, TRPM4, TRPM5, TRPM6, TRPM7, TRPM8, TRPS1, TRPT1, TRPV1, TRPV2,
TRPV3, TRPV4, TRPV5, TRPV6, TRRAP, TRUB1, TRUB2, TSACC, TSC1, TSC2, TSC22D1, TSC22D2, TSC22D3, TSC22D4, TSEN15, TSEN2, TSEN34, TSEN54, TSFM, TSG101, TSGA10, TSGA10IP, TSHB, TSHR, TSHZ1,
TSHZ2, TSHZ3, TSKS, TSKU, TSLIG1, TSLIG2, TSLIG3A, TSLIG3B, TSLIG3C, TSLP, TSN, TSNARE1, TSNAX, TSNAX-DISC1, TSNAXIP1, TSPAN1, TSPAN10, TSPAN11, TSPAN12, TSPAN13, TSPAN14, TSPAN15, TSPAN16, TSPAN17, TSPAN18,
TSPAN19, TSPAN2, TSPAN3, TSPAN31, TSPAN32, TSPAN33, TSPAN4, TSPAN5, TSPAN6, TSPAN7, TSPAN8, TSPAN9, TSPEAR, TSPO, TSPO2, TSPOAP1, TSPYL1, TSPYL2, TSPYL4, TSPYL5, TSPYL6, TSR1, TSR2, TSR3, TSSC4,
TSSK1B, TSSK2, TSSK3, TSSK4, TSSK6, TST, TSTD1, TSTD2, TSTD3P, TTBK1, TTBK2, TTC1, TTC12, TTC13, TTC14, TTC16, TTC17, TTC19, TTC21A, TTC21B, TTC22, TTC23, TTC23L, TTC24, TTC27,
TTC28, TTC29, TTC3, TTC31, TTC32, TTC33, TTC34, TTC36, TTC38, TTC39A, TTC39B, TTC39C, TTC4, TTC5, TTC6, TTC7A, TTC7B, TTC8, TTC9, TTC9B, TTC9C, TTF1, TTF2, TTI1, TTI2,
TTK, TTL, TTLL1, TTLL10, TTLL11, TTLL12, TTLL13, TTLL2, TTLL3, TTLL4, TTLL5, TTLL6, TTLL7, TTLL8, TTLL9, TTN, TTPA, TTPAL, TTR, TTYH1, TTYH2, TTYH3, TUB, TUBA1A, TUBA1B,
TUBA1C, TUBA3C, TUBA3D, TUBA4A, TUBA4B, TUBA8, TUBAL3, TUBB, TUBB1, TUBB2A, TUBB2B, TUBB3, TUBB4A, TUBB4B, TUBB6, TUBB8, TUBD1, TUBE1, TUBG1, TUBG2, TUBGCP2, TUBGCP3, TUBGCP4, TUBGCP5, TUBGCP6,
TUFM, TUFT1, TULP1, TULP2, TULP3, TULP4, TUNAR, TUSC1, TUSC2, TUSC3, TUT1, TUT4, TUT7, TVP23A, TVP23B, TVP23C, TWF1, TWF2, TWIST1, TWIST2, TWNK, TWSG1, TXK, TXLNA, TXLNB,
TXLNG, TXN, TXN2, TXNDC11, TXNDC12, TXNDC15, TXNDC16, TXNDC17, TXNDC2, TXNDC5, TXNDC8, TXNDC9, TXNIP, TXNL1, TXNL4A, TXNL4B, TXNRD1, TXNRD2, TXNRD3, TYK2, TYMP, TYMS, TYR, TYRO3, TYROBP,
TYRP1, TYSND1, TYW1, TYW1B, TYW2, TYW3, TYW5, TZMP1, U2AF1, U2AF1L4, U2AF2, U2SURP, UACA, UAP1, UAP1L1, UBA1, UBA2, UBA3, UBA5, UBA52, UBA6, UBA7, UBAC1, UBAC2, UBALD1,
UBALD2, UBAP1, UBAP1L, UBAP2, UBAP2L, UBASH3A, UBASH3B, UBB, UBC, UBD, UBE2A, UBE2B, UBE2C, UBE2D1, UBE2D2, UBE2D3, UBE2D4, UBE2E1, UBE2E2, UBE2E3, UBE2F, UBE2F-SCLY, UBE2G1, UBE2G2, UBE2H,
UBE2I, UBE2J1, UBE2J2, UBE2K, UBE2L3, UBE2L5, UBE2L6, UBE2M, UBE2N, UBE2O, UBE2Q1, UBE2Q2, UBE2Q2P16, UBE2R2, UBE2S, UBE2T, UBE2U, UBE2V1, UBE2V2, UBE2W, UBE2Z, UBE3A, UBE3B, UBE3C, UBE3D,
UBE4A, UBE4B, UBFD1, UBIAD1, UBL3, UBL4A, UBL5, UBL7, UBLCP1, UBN1, UBN2, UBOX5, UBP1, UBQLN1, UBQLN2, UBQLN3, UBQLN4, UBQLNL, UBR1, UBR2, UBR3, UBR4, UBR5, UBR7, UBTD1,
UBTD2, UBTF, UBXN1, UBXN10, UBXN11, UBXN2A, UBXN2B, UBXN4, UBXN6, UBXN7, UBXN8, UCHL1, UCHL3, UCHL5, UCK1, UCK2, UCKL1, UCMA, UCN, UCN2, UCP1, UCP2, UCP3, UEVLD, UFC1,
UFD1, UFL1, UFM1, UFSP1, UFSP2, UGCG, UGDH, UGGT1, UGGT2, UGP2, UGT1A1, UGT1A10, UGT1A3, UGT1A4, UGT1A5, UGT1A6, UGT1A7, UGT1A9, UGT2A3, UGT2B10, UGT2B11, UGT2B15, UGT2B28, UGT2B4, UGT2B7,
UGT3A1, UGT3A2, UGT8, UHMK1, UHRF1, UHRF2, UIMC1, ULBP1, ULBP2, ULBP3, ULK1, ULK2, ULK3, ULK4, UMAD1, UMOD, UMODL1, UMPS, UNC119, UNC119B, UNC13A, UNC13B, UNC13C, UNC13D, UNC45A,
UNC45B, UNC50, UNC5A, UNC5B, UNC5C, UNC5CL, UNC5D, UNC79, UNC80, UNC93A, UNC93B1, UNCX, UNG, UNK, UNKL, UPB1, UPF1, UPF2, UPF3A, UPF3B, UPK1A, UPK1B, UPK2, UPK3A, UPK3B,
UPK3BL1, UPP1, UPP2, UPRT, UQCC1, UQCC2, UQCC3, UQCC4, UQCC5, UQCC6, UQCR10, UQCR11, UQCRB, UQCRC1, UQCRC2, UQCRFS1, UQCRH, UQCRHL, UQCRQ, URAD, URB1, URB2, URGCP, URI1, URM1,
UROC1, UROD, UROS, USB1, USE1, USF1, USF2, USF3, USH1C, USH1G, USH2A, USHBP1, USO1, USP1, USP10, USP11, USP12, USP13, USP14, USP15, USP16, USP17L13, USP17L24, USP18, USP19,
USP2, USP20, USP21, USP22, USP24, USP25, USP27X, USP28, USP29, USP3, USP30, USP31, USP32, USP33, USP34, USP35, USP36, USP37, USP38, USP39, USP4, USP40, USP41P, USP42, USP43,
USP44, USP45, USP46, USP47, USP48, USP49, USP5, USP50, USP51, USP53, USP54, USP6, USP6NL, USP7, USP8, USP9X, USP9Y, USPL1, UST, UTP11, UTP14A, UTP14C, UTP15, UTP18, UTP20,
UTP23, UTP25, UTP3, UTP4, UTP6, UTRN, UTS2, UTS2B, UTS2R, UTY, UVRAG, UVSSA, UXS1, UXT, VAC14, VAMP1, VAMP2, VAMP3, VAMP4, VAMP5, VAMP7, VAMP8, VANGL1, VANGL2, VAPA,
VAPB, VARS1, VARS2, VASH1, VASH2, VASN, VASP, VAT1, VAT1L, VAV1, VAV2, VAV3, VAX1, VAX2, VBP1, VCAM1, VCAN, VCF1, VCF2, VCL, VCP, VCPIP1, VCPKMT, VDAC1, VDAC2,
VDAC3, VDR, VEGFA, VEGFB, VEGFC, VEGFD, VENTX, VEPH1, VEZF1, VEZT, VGF, VGLL1, VGLL2, VGLL3, VGLL4, VHL, VIL1, VILL, VIM, VIP, VIPAS39, VIPR1, VIRMA, VIT, VKORC1,
VKORC1L1, VLDLR, VMA12, VMA21, VMA22, VMAC, VMO1, VMP1, VN1R1, VN1R4, VNN1, VNN2, VNN3P, VOPP1, VPREB3, VPS11, VPS13A, VPS13B, VPS13C, VPS13D, VPS16, VPS18, VPS25, VPS26A, VPS26B,
VPS26C, VPS28, VPS29, VPS33A, VPS33B, VPS35, VPS35L, VPS36, VPS37A, VPS37B, VPS37C, VPS37D, VPS39, VPS41, VPS45, VPS4A, VPS4B, VPS50, VPS51, VPS52, VPS53, VPS54, VPS72, VPS8, VPS9D1,
VRK1, VRK2, VRK3, VRTN, VSIG1, VSIG10, VSIG10L, VSIG2, VSIG8, VSIR, VSNL1, VSTM1, VSTM2A, VSTM2B, VSTM2L, VSTM4, VSTM5, VSX1, VTA1, VTCN1, VTI1A, VTI1B, VTN, VWA1, VWA2,
VWA3A, VWA3B, VWA5A, VWA5B1, VWA5B2, VWA7, VWA8, VWC2, VWC2L, VWCE, VWDE, VWF, VXN, WAC, WAPL, WARS1, WARS2, WAS, WASF1, WASF2, WASF3, WASHC2A, WASHC2C, WASHC3, WASHC4,
WASHC5, WASL, WBP1, WBP11, WBP1L, WBP2, WBP2NL, WBP4, WDCP, WDFY1, WDFY2, WDFY3, WDFY4, WDHD1, WDPCP, WDR1, WDR11, WDR12, WDR13, WDR17, WDR18, WDR19, WDR20, WDR24, WDR25,
WDR26, WDR27, WDR3, WDR31, WDR33, WDR35, WDR36, WDR37, WDR38, WDR4, WDR41, WDR43, WDR44, WDR45, WDR45B, WDR46, WDR47, WDR48, WDR49, WDR5, WDR53, WDR54, WDR55, WDR59, WDR5B,
WDR6, WDR62, WDR64, WDR7, WDR70, WDR72, WDR73, WDR74, WDR75, WDR76, WDR77, WDR81, WDR82, WDR83, WDR83OS, WDR86, WDR87, WDR88, WDR89, WDR90, WDR91, WDR93, WDR97, WDSUB1, WDTC1,
WEE1, WEE2, WFDC1, WFDC10A, WFDC10B, WFDC11, WFDC13, WFDC2, WFDC3, WFDC5, WFDC6, WFDC8, WFIKKN1, WFIKKN2, WFS1, WHAMM, WHR1, WHRN, WIF1, WIPF1, WIPF2, WIPF3, WIPI1, WIPI2, WIZ,
WLS, WNK1, WNK2, WNK3, WNK4, WNT1, WNT10A, WNT10B, WNT11, WNT16, WNT2, WNT2B, WNT3, WNT3A, WNT4, WNT5A, WNT5B, WNT6, WNT7A, WNT7B, WNT8B, WNT9A, WNT9B, WRAP53, WRAP73,
WRN, WRNIP1, WSB1, WSB2, WSCD1, WSCD2, WT1, WTAP, WTIP, WWC1, WWC2, WWC3, WWOX, WWP1, WWP2, WWTR1, XAB2, XAF1, XAGE3, XBP1, XCR1, XDH, XG, XIAP, XIRP1,
XIRP2, XK, XKR4, XKR5, XKR6, XKR8, XKR9, XKRX, XPA, XPC, XPNPEP1, XPNPEP2, XPNPEP3, XPO1, XPO4, XPO5, XPO6, XPO7, XPOT, XPR1, XRCC1, XRCC2, XRCC3, XRCC4, XRCC5,
XRCC6, XRN1, XRN2, XRRA1, XTBD1, XXYLT1, XYLB, XYLT1, XYLT2, YAE1, YAF2, YAP1, YARS1, YARS2, YBEY, YBX1, YBX2, YBX3, YDJC, YEATS2, YEATS4, YES1, YIF1A, YIF1B, YIPF1,
YIPF2, YIPF3, YIPF4, YIPF5, YIPF6, YIPF7, YJU2, YJU2B, YKT6, YLPM1, YME1L1, YOD1, YPEL1, YPEL2, YPEL3, YPEL4, YPEL5, YRDC, YTHDC1, YTHDC2, YTHDF1, YTHDF2, YTHDF3, YWHAB, YWHAE,
YWHAG, YWHAH, YWHAQ, YWHAZ, YY1, YY1AP1, ZACN, ZAP70, ZAR1L, ZBBX, ZBED1, ZBED11, ZBED3, ZBED4, ZBED5, ZBED6, ZBED8, ZBED8L, ZBP1, ZBTB1, ZBTB10, ZBTB11, ZBTB12, ZBTB14, ZBTB16,
ZBTB17, ZBTB18, ZBTB2, ZBTB20, ZBTB21, ZBTB22, ZBTB24, ZBTB25, ZBTB26, ZBTB3, ZBTB32, ZBTB33, ZBTB34, ZBTB35, ZBTB37, ZBTB38, ZBTB39, ZBTB4, ZBTB40, ZBTB41, ZBTB43, ZBTB44, ZBTB45, ZBTB46, ZBTB47,
ZBTB48, ZBTB49, ZBTB5, ZBTB6, ZBTB7A, ZBTB7B, ZBTB7C, ZBTB8A, ZBTB8B, ZBTB9, ZC2HC1A, ZC2HC1B, ZC2HC1C, ZC3H10, ZC3H11A, ZC3H11D, ZC3H12A, ZC3H12C, ZC3H12D, ZC3H13, ZC3H14, ZC3H15, ZC3H18, ZC3H3, ZC3H4,
ZC3H6, ZC3H7A, ZC3H7B, ZC3H8, ZC3HAV1, ZC3HAV1L, ZC3HC1, ZC4H2, ZCCHC10, ZCCHC13, ZCCHC14, ZCCHC17, ZCCHC18, ZCCHC2, ZCCHC24, ZCCHC3, ZCCHC4, ZCCHC7, ZCCHC8, ZCCHC9, ZCRB1, ZCWPW1, ZCWPW2, ZDBF2, ZDHHC1,
ZDHHC11, ZDHHC11B, ZDHHC12, ZDHHC13, ZDHHC14, ZDHHC15, ZDHHC16, ZDHHC17, ZDHHC18, ZDHHC19, ZDHHC2, ZDHHC20, ZDHHC21, ZDHHC22, ZDHHC23, ZDHHC24, ZDHHC3, ZDHHC4, ZDHHC5, ZDHHC6, ZDHHC7, ZDHHC8, ZDHHC9, ZEB1, ZEB2,
ZER1, ZFAND1, ZFAND2A, ZFAND2B, ZFAND3, ZFAND4, ZFAND5, ZFAND6, ZFAT, ZFC3H1, ZFHX2, ZFHX3, ZFHX4, ZFP1, ZFP14, ZFP2, ZFP28, ZFP3, ZFP30, ZFP36, ZFP36L1, ZFP36L2, ZFP37, ZFP41, ZFP42,
ZFP57, ZFP62, ZFP64, ZFP69, ZFP69B, ZFP82, ZFP90, ZFP91, ZFP91-CNTF, ZFPL1, ZFPM1, ZFPM2, ZFR, ZFR2, ZFTA, ZFTRAF1, ZFX, ZFY, ZFYVE1, ZFYVE16, ZFYVE19, ZFYVE21, ZFYVE26, ZFYVE27, ZFYVE28,
ZFYVE9, ZG16, ZG16B, ZGLP1, ZGPAT, ZGRF1, ZHX1, ZHX1-C8orf76, ZHX2, ZHX3, ZIC1, ZIC2, ZIC3, ZIC4, ZIC5, ZIK1, ZIM2, ZKSCAN1, ZKSCAN2, ZKSCAN3, ZKSCAN4, ZKSCAN5, ZKSCAN7, ZKSCAN8, ZMAT1,
ZMAT2, ZMAT3, ZMAT4, ZMAT5, ZMIZ1, ZMIZ2, ZMPSTE24, ZMYM1, ZMYM2, ZMYM3, ZMYM4, ZMYM5, ZMYM6, ZMYND10, ZMYND11, ZMYND12, ZMYND15, ZMYND19, ZMYND8, ZNF10, ZNF100, ZNF101, ZNF106, ZNF107, ZNF112,
ZNF114, ZNF117, ZNF12, ZNF121, ZNF132, ZNF133, ZNF134, ZNF135, ZNF136, ZNF138, ZNF14, ZNF140, ZNF141, ZNF142, ZNF143, ZNF146, ZNF148, ZNF154, ZNF155, ZNF16, ZNF160, ZNF165, ZNF169, ZNF17, ZNF174,
ZNF175, ZNF177, ZNF18, ZNF180, ZNF181, ZNF182, ZNF184, ZNF185, ZNF189, ZNF19, ZNF195, ZNF197, ZNF2, ZNF20, ZNF200, ZNF202, ZNF205, ZNF207, ZNF208, ZNF211, ZNF212, ZNF213, ZNF214, ZNF215, ZNF217,
ZNF219, ZNF22, ZNF221, ZNF222, ZNF223, ZNF224, ZNF225, ZNF226, ZNF227, ZNF229, ZNF23, ZNF230, ZNF232, ZNF233, ZNF234, ZNF235, ZNF236, ZNF239, ZNF24, ZNF248, ZNF25, ZNF250, ZNF251, ZNF253, ZNF254,
ZNF256, ZNF26, ZNF260, ZNF263, ZNF264, ZNF266, ZNF267, ZNF268, ZNF273, ZNF274, ZNF275, ZNF276, ZNF277, ZNF28, ZNF280A, ZNF280B, ZNF280C, ZNF280D, ZNF281, ZNF282, ZNF283, ZNF284, ZNF285, ZNF286A, ZNF286B,
ZNF287, ZNF292, ZNF296, ZNF3, ZNF30, ZNF300, ZNF302, ZNF304, ZNF311, ZNF316, ZNF317, ZNF318, ZNF319, ZNF32, ZNF320, ZNF321P, ZNF322, ZNF324, ZNF324B, ZNF326, ZNF329, ZNF331, ZNF333, ZNF334, ZNF335,
ZNF337, ZNF33A, ZNF33B, ZNF34, ZNF341, ZNF343, ZNF345, ZNF346, ZNF347, ZNF35, ZNF350, ZNF354A, ZNF354B, ZNF354C, ZNF358, ZNF362, ZNF365, ZNF366, ZNF367, ZNF37A, ZNF382, ZNF383, ZNF384, ZNF385A, ZNF385B,
ZNF385C, ZNF385D, ZNF391, ZNF394, ZNF395, ZNF396, ZNF397, ZNF398, ZNF404, ZNF407, ZNF408, ZNF41, ZNF410, ZNF414, ZNF415, ZNF416, ZNF417, ZNF418, ZNF419, ZNF420, ZNF423, ZNF425, ZNF426, ZNF428, ZNF429,
ZNF43, ZNF430, ZNF431, ZNF432, ZNF433, ZNF436, ZNF438, ZNF439, ZNF44, ZNF440, ZNF441, ZNF442, ZNF443, ZNF444, ZNF445, ZNF446, ZNF449, ZNF45, ZNF451, ZNF454, ZNF460, ZNF461, ZNF462, ZNF467, ZNF468,
ZNF470, ZNF471, ZNF473, ZNF474, ZNF48, ZNF480, ZNF483, ZNF484, ZNF485, ZNF486, ZNF487, ZNF488, ZNF490, ZNF491, ZNF492, ZNF493, ZNF496, ZNF497, ZNF500, ZNF501, ZNF502, ZNF503, ZNF506, ZNF507, ZNF510,
ZNF511, ZNF511-PRAP1, ZNF512, ZNF512B, ZNF513, ZNF514, ZNF516, ZNF517, ZNF518A, ZNF518B, ZNF519, ZNF521, ZNF524, ZNF525, ZNF526, ZNF527, ZNF528, ZNF529, ZNF530, ZNF532, ZNF534, ZNF536, ZNF540, ZNF541, ZNF543,
ZNF544, ZNF546, ZNF547, ZNF548, ZNF549, ZNF550, ZNF551, ZNF552, ZNF554, ZNF555, ZNF556, ZNF557, ZNF558, ZNF559, ZNF560, ZNF561, ZNF562, ZNF563, ZNF564, ZNF565, ZNF566, ZNF567, ZNF568, ZNF569, ZNF57,
ZNF570, ZNF571, ZNF572, ZNF573, ZNF574, ZNF575, ZNF576, ZNF577, ZNF578, ZNF579, ZNF580, ZNF581, ZNF582, ZNF583, ZNF584, ZNF585A, ZNF585B, ZNF586, ZNF587, ZNF587B, ZNF589, ZNF592, ZNF593, ZNF594, ZNF595,
ZNF596, ZNF597, ZNF598, ZNF599, ZNF600, ZNF605, ZNF606, ZNF607, ZNF608, ZNF609, ZNF610, ZNF611, ZNF613, ZNF614, ZNF615, ZNF616, ZNF618, ZNF619, ZNF620, ZNF621, ZNF622, ZNF623, ZNF624, ZNF625, ZNF625-ZNF20,
ZNF626, ZNF627, ZNF628, ZNF629, ZNF630, ZNF638, ZNF639, ZNF641, ZNF644, ZNF646, ZNF648, ZNF649, ZNF652, ZNF653, ZNF654, ZNF655, ZNF658, ZNF66, ZNF660, ZNF662, ZNF664, ZNF665, ZNF667, ZNF668, ZNF669,
ZNF670, ZNF670-ZNF695, ZNF671, ZNF672, ZNF674, ZNF675, ZNF676, ZNF677, ZNF678, ZNF680, ZNF681, ZNF682, ZNF683, ZNF684, ZNF687, ZNF688, ZNF689, ZNF69, ZNF691, ZNF692, ZNF695, ZNF696, ZNF697, ZNF699, ZNF7,
ZNF70, ZNF700, ZNF701, ZNF703, ZNF704, ZNF705A, ZNF706, ZNF707, ZNF708, ZNF709, ZNF71, ZNF710, ZNF711, ZNF713, ZNF714, ZNF717, ZNF718, ZNF721, ZNF724, ZNF726, ZNF727, ZNF728, ZNF729, ZNF730, ZNF732,
ZNF736, ZNF737, ZNF738, ZNF74, ZNF740, ZNF746, ZNF747, ZNF749, ZNF750, ZNF75A, ZNF75D, ZNF76, ZNF761, ZNF763, ZNF764, ZNF765, ZNF766, ZNF768, ZNF77, ZNF770, ZNF771, ZNF772, ZNF773, ZNF774, ZNF775,
ZNF776, ZNF777, ZNF778, ZNF780A, ZNF780B, ZNF781, ZNF782, ZNF783, ZNF784, ZNF785, ZNF786, ZNF787, ZNF788P, ZNF789, ZNF79, ZNF790, ZNF791, ZNF792, ZNF793, ZNF799, ZNF8, ZNF80, ZNF800, ZNF804A, ZNF804B,
ZNF805, ZNF808, ZNF81, ZNF813, ZNF814, ZNF816, ZNF821, ZNF823, ZNF827, ZNF829, ZNF83, ZNF830, ZNF831, ZNF835, ZNF836, ZNF837, ZNF839, ZNF84, ZNF841, ZNF843, ZNF844, ZNF845, ZNF846, ZNF85, ZNF850,
ZNF852, ZNF853, ZNF860, ZNF862, ZNF865, ZNF875, ZNF878, ZNF879, ZNF880, ZNF888, ZNF891, ZNF90, ZNF91, ZNF92, ZNF93, ZNF98, ZNF99, ZNFX1, ZNG1A, ZNG1B, ZNG1C, ZNG1E, ZNG1F, ZNHIT1, ZNHIT2,
ZNHIT3, ZNHIT6, ZNRD2, ZNRF1, ZNRF2, ZNRF3, ZNRF4, ZP1, ZP2, ZP3, ZPBP, ZPBP2, ZPLD1, ZPR1, ZRANB1, ZRANB2, ZRANB3, ZRSR2, ZRSR2P1, ZSCAN1, ZSCAN10, ZSCAN12, ZSCAN16, ZSCAN18, ZSCAN2,
ZSCAN20, ZSCAN21, ZSCAN22, ZSCAN23, ZSCAN25, ZSCAN26, ZSCAN29, ZSCAN30, ZSCAN31, ZSCAN32, ZSCAN5A, ZSCAN5B, ZSCAN5C, ZSCAN9, ZSWIM1, ZSWIM2, ZSWIM3, ZSWIM4, ZSWIM5, ZSWIM6, ZSWIM7, ZSWIM8, ZSWIM9, ZUP1, ZW10,
ZWILCH, ZWINT, ZXDA, ZXDB, ZXDC, ZYG11A, ZYG11B, ZYX, ZZEF1, ZZZ3
